Organism: Homo sapiens
Source: Enrichr library Rummagene transcription factors
Set type: gene sets mined from supplementary tables of open-access papers
Resource: https://rummagene.com/

Genes (606):
ABCA4, ADAM15, ADAM8, ADAMTS9, ADCYAP1, ADGRG1, ADIPOQ, ADORA3, ADRM1, AHR, AIMP1, AKT1, ALB, ALK, ALOX12, ALOX15B, ANG, ANKRD17, APBB1, APEX1, APP, AREG, ARF6, ARHGAP21, ATF3,
ATF5, ATG16L1, ATG7, ATP7A, ATP9A, B4GALNT1, BCL10, BCL2, BCL3, BCL6, BCL6B, BECN1, BIN1, BPIFA1, BSG, BTC, BTK, C3, C5, CACTIN, CAMP, CARD11, CBFA2T3, CBFB, CC2D1A,
CCK, CCL18, CCL3, CCL3L1, CCL3L3, CCL5, CCNA1, CCND2, CD14, CD200R1, CD200R1L, CD244, CD28, CD38, CD3E, CD40, CD40LG, CD44, CD59, CD5L, CD69, CD70, CD79A, CD80, CD86,
CDCA7L, CDK11A, CDK11B, CDK6, CDK9, CDKN1A, CEACAM1, CEACAM5, CEACAM6, CEACAM7, CEBPA, CEBPB, CEBPD, CFTR, CHI3L1, CHUK, CIP2A, CISH, CLCF1, CLDN7, CLIC4, CNMD, CNTF, COMMD1, CORT,
CREB1, CREBBP, CRH, CRKL, CSF2, CSF3, CSH1, CSH2, CSHL1, CST3, CTLA4, CXCL1, CXCL12, CXCL2, CXCL3, CYBA, CYP11B1, CYP11B2, CYP2J2, CYP4F3, DCAF1, DDB2, DDX3X, DEK, DEPTOR,
DHPS, DKK3, DLX4, DNAJA3, DOK1, DPH5, DTX1, DUSP1, EBF1, EDN1, EDNRB, EFEMP1, EFNA1, EGF, EGFR, EGLN1, EGR2, EGR3, EHF, EIF2AK2, ELP1, EP300, EPO, ERBB2, ERBB3,
ERBB4, ERC1, ESR2, ETS1, ETV6, EZH2, F10, F2, F8, FABP5, FABP5P3, FAS, FBLN2, FBXO42, FCER1G, FCER2, FCGR2A, FCGR2B, FCGR2C, FGF13, FGR, FLI1, FLT3LG, FN1, FOXF1,
FOXF2, FOXN1, FOXO3, FOXO4, FOXP3, FURIN, FYB1, FZD5, FZR1, GAB1, GCLC, GDF2, GFI1B, GH1, GH2, GHR, GJA1, GJB1, GLI1, GNA12, GNA13, GNA15, GNB1, GNG2, GPR37,
GPS2, GRAP2, GRK2, GRN, GZMB, GZMH, HAVCR1, HCK, HDAC1, HDAC3, HEYL, HGF, HHEX, HIF1A, HIF3A, HIPK1, HMOX1, HOXB7, HRAS, HS6ST1, HSH2D, HSPG2, IARS1, ICAM1, ID2,
ID3, IFNA1, IFNA10, IFNA13, IFNA14, IFNA16, IFNA17, IFNA2, IFNA21, IFNA4, IFNA5, IFNA6, IFNA7, IFNA8, IFNAR1, IFNB1, IFNG, IFNGR1, IFNLR1, IGF1, IGF2, IGFBP4, IKBKB, IKBKE, IKBKG,
IKZF4, IL10, IL10RA, IL10RB, IL12A, IL12B, IL13, IL15, IL15RA, IL16, IL17A, IL17D, IL17RA, IL18, IL18BP, IL18RAP, IL1A, IL1B, IL1R1, IL1R2, IL1RAP, IL1RN, IL2, IL21, IL22,
IL22RA1, IL22RA2, IL27, IL27RA, IL2RB, IL3, IL31, IL31RA, IL36G, IL36R, IL4, IL5, IL6, IL6R, IL6ST, IL7, ING4, INSIG1, INSR, IRAK4, IRF1, IRF5, IRF7, IRF8, IRF9,
ITGB4, ITIH1, ITIH2, JAG2, JAK2, JAK3, JUN, JUND, KCNA3, KCNN4, KIF3A, KIT, KLF6, KLRB1, KLRD1, KMT2A, KRT5, LAMA4, LCN2, LEP, LEPR, LIF, LITAF, LPXN, LTA,
LTB4R, LTBR, LY6E, LYN, MAF1, MALT1, MAP2K1, MAP2K3, MAP3K14, MAP3K7, MAP3K8, MAPK1, MAPK14, MAVS, MB, MED28, MET, MMP14, MNDA, MOG, MRC1, MRTFA, MRTFB, MYD88, MYH9,
MYOCD, NAA10, NAMPT, NCOA2, NCOA3, NCR1, NCR3, NDFIP1, NDRG1, NELFB, NEUROG1, NFATC1, NFATC2, NFE2L2, NFKB1, NFKB2, NFKBIA, NFKBIB, NHERF1, NMNAT1, NOD1, NOD2, NOLC1, NOS2, NOTCH1,
NOX1, NPLOC4, NR1H2, NR1H3, NR3C1, NR3C2, NR4A1, NR4A2, NR4A3, NRAS, NREP, NRIP1, NUPR1, OGA, OGG1, OLFM2, OPN4, ORMDL3, OSM, PAF1, PARP1, PAWR, PAX3, PDCD1, PDCD1LG2,
PDE3B, PDE4B, PDE5A, PDGFD, PDGFRB, PELI1, PGF, PIAS1, PIAS4, PIK3C2A, PIM2, PINK1, PKD1, PKN1, PLA2G5, PLAA, PLXND1, PNPT1, POLR2A, PPARA, PPARD, PPARG, PPBP, PPIF, PPP1R14B,
PPRC1, PRDM1, PRKAA1, PRKACB, PRKCA, PRKCD, PRKCE, PRKCG, PRKCQ, PRKCZ, PRL, PROK2, PRPF4, PSG1, PSG3, PSG4, PSG6, PSG7, PSG8, PSG9, PSMB10, PSMB8, PSMB9, PTEN, PTGDR2,
PTGER2, PTGS2, PTMA, PTPRT, PYHIN1, RAF1, RAMP1, RAPSN, RC3H1, REG3A, REG3G, REL, RELA, RELB, RETNLB, RGS1, RIGI, RIPK2, RLN1, RLN2, RNASE1, RNASE2, RNASE3, RORA, RORC,
RPS3, RPS6KA5, S100A4, S100A7, S100A7A, S100A7P3, S100A8, S100A9, SALL1, SAMSN1, SARM1, SART1, SBDS, SELPLG, SEMA3F, SEMA4A, SERPINB5, SERPINF1, SFTPA1, SFTPA2, SIRPA, SLC16A3, SLCO1C1, SLPI, SMAD4,
SMAD7, SMARCA4, SMPD1, SNRPD1, SNRPE, SOAT1, SOX6, SP1, SP3, SPHK1, SPHK2, SPIC, SPP1, SQSTM1, SREBF1, SRF, SRPK1, SRSF3, SRSF5, SRSF6, SRY, STAR, STAT1, STAT2, STAT3,
STAT4, STAT5A, STAT5B, STAT6, STK16, STRA6, STUB1, SULT1E1, SYK, TAB1, TAB2, TBK1, TCHP, TFEB, TGFA, TGFB1, TGFB3, TIA1, TICAM1, TIMP2, TLR2, TLR3, TLR4, TLR5, TLR7,
TLR9, TNF, TNFAIP2, TNFAIP3, TNFRSF1A, TNFRSF1B, TNFSF10, TNFSF11, TNFSF12, TNFSF12-TNFSF13, TNFSF18, TNNI3, TONSL, TP53, TP63, TP73, TPM3, TRA, TRAC, TRAF2, TRAF3, TRAF4, TREM1, TRHR, TRIM24,
TRPV4, TSC22D3, TXN, TXNIP, TYK2, UFD1, ULBP1, ULBP2, ULBP3, USP4, UXT, VAMP7, VCAN, VCP, VEGFA, VIP, WNT5A, WNT7B, WSB1, WWP2, XCL1, XCL2, YY1, ZBP1, ZBTB20,
ZC3H14, ZFP91, ZHX2, ZMIZ1, ZMPSTE24, ZMYND10

Gene list: PMC5543043-data Sheet 2.xlsx-LPS MDM module-Upstream Regulator IRF6
Study: PMC5543043
